histone methyltransferase activity (GO:0042054)
Caenorhabditis elegans, WormEnrichr library GO Molecular Function GeneRIF

Set type: genes linked to the term through PubMed papers that mention both

Genes (13):
ash-2, dpy-21, dpy-30, hpl-1, mes-2, mes-4, met-1, morc-1, prmt-5, prmt-7, prmt-9, set-1, set-2
